Organism: Homo sapiens
Source: Enrichr library Jensen COMPARTMENTS
Set type: proteins located in a subcellular compartment
Resource: http://compartments.jensenlab.org/

Genes (107):
- NPS (neuropeptide S)
- KANTR (KANTR integral membrane protein)
- HTN1 (histatin 1)
- GPT (glutamic--pyruvic transaminase)
- IPMK (inositol polyphosphate multikinase)
- KLF6 (KLF transcription factor 6)
- KCNH1 (potassium voltage-gated channel subfamily H member 1)
- PNPLA6 (patatin like domain 6, lysophospholipase)
- ICAM5 (intercellular adhesion molecule 5)
- GPR45 (G protein-coupled receptor 45)
- LEMD3 (LEM domain containing 3)
- KIF4A (kinesin family member 4A)
- ALOX15 (arachidonate 15-lipoxygenase)
- KRT14 (keratin 14)
- GKN1 (gastrokine 1)
- SPINK5 (serine peptidase inhibitor Kazal type 5)
- MYRF (myelin regulatory factor)
- SLC17A6 (solute carrier family 17 member 6)
- TG (thyroglobulin)
- HELT (helt bHLH transcription factor)
- RGPD2 (RANBP2 like and GRIP domain containing 2)
- C3 (complement C3)
- ITM2B (integral membrane protein 2B)
- CEACAM5 (CEA cell adhesion molecule 5)
- GNAT3 (G protein subunit alpha transducin 3)
- CST3 (cystatin C)
- C1S (complement C1s)
- RPL10 (ribosomal protein L10)
- CASQ2 (calsequestrin 2)
- CLINT1 (clathrin interactor 1)
- OXT (oxytocin/neurophysin I prepropeptide)
- TAAR1 (trace amine associated receptor 1)
- SKIC2 (SKI2 subunit of superkiller complex)
- ABR (ABR activator of RhoGEF and GTPase)
- STH (saitohin)
- CANT1 (calcium activated nucleotidase 1)
- DNAJC3 (DnaJ heat shock protein family (Hsp40) member C3)
- ANXA3 (annexin A3)
- AACS (acetoacetyl-CoA synthetase)
- AFP (alpha fetoprotein)
- GOT1 (glutamic-oxaloacetic transaminase 1)
- PRNP (prion protein (Kanno blood group))
- CSH1 (chorionic somatomammotropin hormone 1)
- ALB (albumin)
- EML1 (EMAP like 1)
- GPT2 (glutamic--pyruvic transaminase 2)
- ARPC1A (actin related protein 2/3 complex subunit 1A)
- SFTPD (surfactant protein D)
- HEBP1 (heme binding protein 1)
- HYLS1 (HYLS1 centriolar and ciliogenesis associated)
- CSH2 (chorionic somatomammotropin hormone 2)
- MARCHF7 (membrane associated ring-CH-type finger 7)
- SCGB1D1 (secretoglobin family 1D member 1)
- DLG4 (discs large MAGUK scaffold protein 4)
- GLS (glutaminase)
- TRHR (thyrotropin releasing hormone receptor)
- ARIH1 (ariadne RBR E3 ubiquitin protein ligase 1)
- EMP1 (epithelial membrane protein 1)
- SAMHD1 (SAM and HD domain containing deoxynucleoside triphosphate triphosphohydrolase 1)
- CEP135 (centrosomal protein 135)
- DLG3 (discs large MAGUK scaffold protein 3)
- PIK3C2A (phosphatidylinositol-4-phosphate 3-kinase catalytic subunit type 2 alpha)
- TNFRSF14 (TNF receptor superfamily member 14)
- CKM (creatine kinase, M-type)
- CA10 (carbonic anhydrase 10 (inactive))
- ELN (elastin)
- CLSTN1 (calsyntenin 1)
- SERPINA3 (serpin family A member 3)
- SLC38A2 (solute carrier family 38 member 2)
- CLCN7 (Cl-/H+ antiporter 7)
- PCNT (pericentrin)
- SPP1 (secreted phosphoprotein 1)
- GUK1 (guanylate kinase 1)
- REN (renin)
- TRDN (triadin)
- IBSP (integrin binding sialoprotein)
- LCAT (lecithin-cholesterol acyltransferase)
- ECHDC1 (ethylmalonyl-CoA decarboxylase 1)
- TFF1 (trefoil factor 1)
- BEST1 (bestrophin 1)
- DNAAF10 (dynein axonemal assembly factor 10)
- SRL (sarcalumenin)
- ESCO2 (establishment of sister chromatid cohesion N-acetyltransferase 2)
- SNF8 (SNF8 subunit of ESCRT-II)
- MTREX (Mtr4 exosome RNA helicase)
- SLC17A5 (solute carrier family 17 member 5)
- CASQ1 (calsequestrin 1)
- NBEAL2 (neurobeachin like 2)
- SNRNP40 (small nuclear ribonucleoprotein U5 subunit 40)
- NLGN2 (neuroligin 2)
- FIG4 (FIG4 phosphoinositide 5-phosphatase)
- DSG4 (desmoglein 4)
- TMC1 (transmembrane channel like 1)
- OCLN (occludin)
- EPHX1 (epoxide hydrolase 1)
- PDIA4 (protein disulfide isomerase family A member 4)
- STING1 (stimulator of interferon response cGAMP interactor 1)
- NUMA1 (nuclear mitotic apparatus protein 1)
- SERPINA1 (serpin family A member 1)
- GMFB (glia maturation factor beta)
- CD79A (CD79a molecule)
- UBA1 (ubiquitin like modifier activating enzyme 1)
- SYNPO (synaptopodin)
- ACRV1 (acrosomal vesicle protein 1)
- SERPINF1 (serpin family F member 1)
- CD40LG (CD40 ligand)
- MTRNR2L5 (MT-RNR2 like 5 (pseudogene))

Set: Spine apparatus
